GO term: nicotinate phosphoribosyltransferase activity
Species: Saccharomyces cerevisiae S288C
Database: Gene Ontology annotations
Description: Catalysis of the reaction: nicotinate + 5-phospho-alpha-D-ribose 1-diphosphate + ATP + H2O = nicotinate beta-D-ribonucleotide + ADP + phosphate + diphosphate.
Identifier: GO:0004516
Parent terms: is a ligase activity, forming carbon-nitrogen bonds
Aspect: molecular function
Evidence codes: IBA biological aspect of ancestor; IDA direct assay; IEA electronic annotation; RCA reviewed computational analysis

Genes annotated directly (1):
- NPT1 (nicotinate phosphoribosyltransferase): enables, IDA PMID:9521740; IEA; IBA; RCA (part of NAD+ biosynthetic process via the salvage pathway; occurs in cytosol; has input water; has input ATP(4-); has input nicotinate); 1 more
